Experiment (factor, cell type, genome): TCF3 GM12878 HG19
Species: Homo sapiens
Database: ChEA3, ENCODE ChIP-seq library
Content: genes bound by the factor in one ENCODE ChIP-seq experiment

Putative targets (1302):
AARS2, AASDH, ABCD1, ABHD13, ABHD14A, ABHD14A-ACY1, ABHD3, ABTB2, ACAD9, ACBD3, ACCS, ACOX3, ACSF3, ACTN4, ADAM17, ADAM22, ADAMTS6, ADAT2, ADPGK, ADPRS, ADSL, AFF1, AFF3, AFF4, AFTPH,
AGL, AKAP1, AKAP17A, AKAP9, AKIRIN1, AKR1A1, AKR1B15, AKR7A2, ALDOC, ALG1, ALG10B, ALG2, ALKBH2, ANAPC10, ANAPC4, ANKRD11, ANKRD13C-DT, ANKRD16, ANKRD39, ANKRD40, ANKRD44, ANLN, ANO9, ANXA2, ANXA4,
ANXA5, AP1S3, AP4E1, AP5Z1, APOBEC3C, APOL6, ARFIP1, ARHGAP1, ARHGAP11A, ARHGEF18, ARHGEF5, ARID3A, ARIH1, ARL5B, ARL6IP1, ARL8B, ARPC1B, ARRDC3, ARSG, ASCC3, ASH2L, ASRGL1, ASTE1, ATF7IP2, ATG10,
ATG14, ATG16L1, ATG2A, ATG4D, ATP11B, ATP13A1, ATP1A1, ATP1A1-AS1, ATP1B3, ATP23, ATP5F1C, ATP5IF1, ATP5MC3, ATP6V0A2, ATXN1L, AVL9, AXIN1, B3GALNT2, B3GNT2, B4GALT7, BANK1, BATF, BBS10, BCDIN3D, BCL2L13,
BCL2L2, BCL2L2-PABPN1, BCL3, BDNF-AS, BIN2, BIRC3, BLM, BLMH, BLNK, BLTP3B, BMP2K, BMS1P4, BOLA3, BOLL, BPGM, BRD3OS, BRD9, BRMS1, BRWD1, BTG2, BUD13, BUD23, C2CD5, CAGE1, CALM1,
CALM2, CAMKMT, CAND2, CAPN5, CASP3, CBX4, CCAR2, CCDC121, CCDC134, CCDC137, CCDC43, CCDC57, CCDC7, CCDC88B, CCDC9, CCL5, CCNE2, CCT4, CCT6A, CD274, CD2AP, CD40, CD46, CD63, CD79A,
CD79B, CD81, CDC25A, CDC34, CDC37L1, CDC42, CDC42SE2, CDC50A, CDC73, CDCA7, CDCA7L, CDK5R2, CDK5RAP2, CDKN2AIP, CEBPA, CENPP, CEP162, CEP350, CEP55, CEP83, CERS5, CGREF1, CHAC1, CHAF1A, CHAMP1,
CHCHD7, CHD2, CHD4, CHDH, CHIC2, CHMP4B, CHP1, CHST11, CIAO3, CITED2, CLCN7, CLEC17A, CLEC2D, CLPX, CLTA, CNPPD1, CNR2, COG2, COL4A3, COL4A4, COMMD1, COMMD2, COMMD4, COMT, COPG1,
COX16, COX20, CPEB4, CPNE8, CPSF1, CPSF2, CPSF6, CRBN, CREB3, CRLS1, CSGALNACT2, CSNK1A1, CSPP1, CTC1, CTSA, CUEDC1, CUL3, CUL4A, CUX1, CXCR3, CXXC4, CYB561D1, CYC1, CYLD, CYP4V2,
CYRIB, CYTH4, DAPP1, DBI, DBNL, DCAF10, DCAF5, DCLRE1A, DCLRE1C, DCP1A, DCTN5, DDB1, DDHD1, DDI2, DDIT3, DDIT4, DDX19A, DDX19B, DDX39B, DDX46, DDX47, DDX51, DEF6, DEF8, DENND1B,
DENND5B, DENR, DEPDC1B, DGAT2, DGUOK, DHODH, DHRS13, DHTKD1, DHX36, DHX58, DIAPH1, DLAT, DLST, DMAP1, DMWD, DNA2, DNAJA1, DNAJB2, DNAJC11, DNAJC25, DNAJC25-GNG10, DNAJC27, DNAJC27-AS1, DNAJC8, DNAL1,
DNM1P46, DNTTIP1, DOCK2, DPH1, DPH6, DPP3, DPP9, DPY19L4, DR1, DRG2, DSTYK, DTWD1, DUS1L, DUS4L, DUSP14, DUSP5P1, DYNC2I1, DYNLT2B, E2F3, EAF2, EARS2, ECE2, ECI1, EDC4, EEA1,
EEF1AKMT1, EEF1AKMT2, EEFSEC, EFCAB7, EHD3, EIF1AX, EIF2B2, EIF2B4, EIF3A, EIF3B, EIF3G, EIF3L, EIF4E2, EIF4EBP3, EIF5B, ELAC1, ELAPOR2, ELP2, EMC3, EME2, ENO1-AS1, ENTPD5, ENTPD6, EP400, EPHA3,
EPSTI1, ERCC6L2-AS1, ERI2, ERLIN1, ERP29, ERRFI1, ESR2, ESRRA, ETFA, ETV5, EZR, FAHD2A, FAM110A, FAM111B, FAM117A, FAM120B, FAM131C, FAM161B, FAM201A, FAM27B, FAM27C, FAM43A, FAM8A1, FAN1, FANCD2,
FASTKD4, FASTKD5, FAU, FBXO10, FBXO28, FBXO31, FBXO4, FBXO42, FBXO6, FBXW2, FBXW9, FGF7P6, FGF9, FIGNL1, FKBP1A, FKBP1A-SDCBP2, FLVCR1, FN3KRP, FNDC3B, FNTA, FOXN3, FRA10AC1, FSIP1, FTH1, FTL,
FTO, FUBP3, FYCO1, G6PC3, GABARAPL1, GADD45A, GALNT10, GALT, GANAB, GATC, GCHFR, GCN1, GDAP1, GEMIN7, GET3, GET4, GFER, GFUS, GGACT, GGCX, GGNBP2, GGT7, GINS4, GLOD4, GLYCTK,
GLYR1, GNAI2, GNB1, GNB2, GNG10, GNGT2, GNPAT, GNPDA1, GOLGA1, GOLGA2, GOLGA4, GOLGA5, GOLPH3, GOLT1A, GOSR1, GOSR2, GOT2, GPAM, GPCPD1, GPS2, GRAP, GRAPL, GRPEL1, GRPEL2, GSTK1,
GSTO2, GTF2A2, GTF2H2, GTF3A, GTF3C3, GTPBP10, GUSBP2, GUSBP4, H1-10, H1-10-AS1, H4C1, HACD2, HEATR5A, HEBP2, HERC2, HIC1, HJURP, HLA-DQA1, HLA-DRB5, HMG20A, HMGCL, HMGXB3, HMSD, HNRNPA1L2, HNRNPU,
HPDL, HPS3, HPS4, HSP90B1, HSPA14, HSPA5, HSPD1, ICE2, ICMT, ID2, IDH2, IDH3B, IDH3G, IER5L, IFI30, IGFLR1, IGHMBP2, IKZF3, IL17C, IL17RA, IL21R, IL2RG, IL32, ILKAP, IMP4,
INPP5D, INTS12, INTS5, INTS6L, INTS9, IPO7, IPO9, IRF8, ITGAV, ITGB7, ITPR1, ITPR2, JMJD1C, JPX, JRK, JUNB, JUND, KANSL3, KBTBD4, KBTBD7, KCNQ1OT1, KCTD18, KCTD5, KDM1A, KDM4B,
KHDC4, KHK, KHNYN, KIF23, KLC1, KLF16, KLHDC4, KLHL27, KLHL6, KLHL7, KPNA2, KPNA4, KPNB1, LACTB2, LAMP1, LAX1, LBX2, LCK, LDHB, LEPROTL1, LGALS9, LGALS9B, LIMK2, LINC00200, LINC00265,
LONP1, LONP2, LPAR2, LPIN1, LRR1, LRRC59, LRWD1, LSM14A, LSM7, LTV1, LY75, LY75-CD302, LY9, LYN, LYSMD2, LYSMD3, MAD1L1, MAGOH, MALT1, MAN2B2, MAP2K2, MAP3K14, MAPK8IP3, MAPKBP1, MARCHF6,
MARCHF7, MARCHF8, MBTPS1, MCCC2, MCM2, MCOLN2, MDH2, ME2, MED10, MED22, MED23, MED26, MED4, MEF2A, MEF2B, MEGF8, MEPCE, METAP1D, METAP2, METTL1, METTL2A, METTL2B, METTL4, METTL5, METTL9,
MFNG, MFSD6L, MGAT2, MGAT4B, MGRN1, MIEN1, MIF, MIF4GD, MIOS, MIR1181, MIR1538, MIR155, MIR3652, MIR3917, MIR4437, MIR4522, MIR4734, MIR4736, MIR564, MIR602, MIS18BP1, MKNK2, MKRN2, MLXIP, MNAT1,
MNS1, MOB3A, MPI, MRFAP1L1, MRM1, MRM2, MRPL10, MRPL20, MRPL21, MRPL27, MRPL39, MRPL44, MRPL49, MRPL51, MRPL58, MRPL9, MRPS17, MRPS2, MRPS31, MRPS33, MRPS35, MSMO1, MTCH1, MTDH, MTERF4,
MTFR1L, MTFR2, MTHFD2L, MTIF2, MTMR1, MVD, MYBL2, MYL12B, MYSM1, MZB1, N4BP2L1, NAA30, NABP1, NAT10, NCBP2, NCKAP5L, NCOA3, NCOA5, NCOR1, NDC80, NDUFA1, NDUFA10, NDUFA12, NDUFA7, NDUFAF1,
NDUFAF3, NDUFB6, NDUFB9, NDUFS3, NECAP2, NEIL2, NFAT5, NFKB2, NFX1, NHLRC4, NIBAN3, NIF3L1, NINJ1, NIP7, NIPSNAP2, NKTR, NME6, NMNAT1, NOB1, NOL10, NOL7, NOM1, NOP56, NOP58, NOXA1,
NPLOC4, NPRL3, NRBP1, NRROS, NUB1, NUDT1, NUDT16L1, NUDT18, NUDT3, NUDT9, NUFIP2, NUP107, NXF1, OAZ1, OCIAD2, ODC1, OGFRL1, OMA1, ORAI2, ORAI3, ORMDL3, OSBPL3, OSBPL7, OSR2, OSTM1,
OTUD7B, OVCA2, PABPC4, PACC1, PALB2, PARL, PARP10, PARP14, PARP8, PAXBP1-AS1, PBRM1, PC, PCCA, PCED1A, PCID2, PCNP, PDAP1, PDCD6, PDCD7, PDE12, PDE8A, PDIA3, PDLIM1, PDXP, PEBP1,
PEG10, PET117, PEX13, PGAM5, PGBD2, PGD, PGGT1B, PGK1, PGM2, PGPEP1, PHF21A, PHIP, PHLDA1, PHLDA3, PHRF1, PI4K2B, PI4KA, PIAS2, PICK1, PIGC, PIGG, PIGH, PILRB, PJA2, PKD1,
PKD2L2, PKM, PKMYT1, PKN2, PKN3, PLA2G2D, PLEKHJ1, PLEKHM3, PLLP, PLPBP, PMAIP1, PNN, POFUT1, POFUT3, POLDIP2, POLG, POLI, POLK, POLR1B, POLR2C, POLR2J, POLR2J3, POLR2J4, POLR2K, POLR3D,
POMP, PON1, POP4, POR, POU2AF1, PPCDC, PPDPF, PPIA, PPID, PPIF, PPIL2, PPM1K, PPP1R15B, PPP1R3E, PPP2R5A, PPP2R5B, PPRC1, PRADC1, PRDM1, PRDM4, PRELID3A, PRELID3B, PRKAB1, PRKAG1, PRKCB,
PRMT3, PRMT9, PRORSD1P, PRR14, PSEN1, PSEN2, PSIP1, PSMD3, PSMD6, PSMD8, PSMG3, PSMG3-AS1, PTCRA, PTPN1, PTPN23, PTPN6, PUS7, PWP2, PXK, R3HCC1, R3HDM4, RAB22A, RAB27A, RAB3GAP2, RAB4B,
RAB4B-EGLN2, RAB5A, RABGGTA, RABGGTB, RABL2A, RABL2B, RAC2, RAD23A, RALGAPB, RANGAP1, RAP1GDS1, RASGRP1, RASSF5, RBAK, RBBP6, RBL1, RBM14, RBM14-RBM4, RBM18, RBM25, RBM34, RC3H2, RCE1, RELB, RELCH,
RERE, RETREG2, REXO4, RFC1, RFESD, RGL2, RGS1, RGS16, RGS5, RGS9, RHBDD3, RHOH, RHOT2, RIC1, RIN1, RIOK2, RLIM, RMDN3, RMI2, RMND5B, RNASE6, RNASEH1, RNASEH1-DT, RNASEH2A, RNF11,
RNF114, RNF138, RNF207, RNF6, RPAIN, RPGRIP1L, RPIA, RPL13A, RPL13AP5, RPL21, RPL21P28, RPL22, RPL24, RPL28, RPL3, RPL31, RPL37, RPL37A, RPL38, RPL39, RPL5, RPL7A, RPL8, RPLP0, RPS13,
RPS14, RPS15, RPS16, RPS17, RPS2, RPS20, RPS21, RPS3A, RPS5, RPS6KB2, RPS8, RPS9, RPUSD4, RRAGA, RRN3, RRP1B, RSAD1, RUFY2, RUFY4, RUNX3, RWDD1, RWDD2A, RWDD3, RWDD4, SAAL1,
SACK1G, SAR1A, SAR1B, SASH3, SAT2, SBNO2, SCAF11, SCAND3, SCARNA2, SCFD1, SCRN2, SDAD1, SDHAP1, SDHAP3, SDHC, SDR42E1, SEC11C, SEC13, SEC14L1, SEC16A, SEC22B, SEC61A1, SEC62, SECISBP2L, SELENOI,
SELPLG, SENP6, SERTAD2, SESN2, SETX, SF3A3, SF3B2, SFT2D2, SGPL1, SGPP1, SGSM3, SH2D2A, SHCBP1, SIL1, SIRAL1, SIRT1, SKA1, SKA3, SLC20A1, SLC25A16, SLC25A25, SLC25A39, SLC25A4, SLC27A2, SLC2A5,
SLC30A6, SLC35A2, SLC35A3, SLC35B2, SLC35G1, SLC38A10, SLC38A12, SLC52A2, SLC5A3, SLC60A2, SLC66A1, SLC68A1, SLC9B1, SMAP2, SMARCC1, SMG6, SMG7-AS1, SMYD4, SNF8, SNHG11, SNHG12, SNHG20, SNHG8, SNRPA1, SNX10,
SNX17, SNX18, SNX29, SOCS3, SOCS5, SOD2, SP100, SPAG5-AS1, SPAG7, SPAG8, SPATA20, SPATA4, SPCS3, SPI1, SPIB, SPIN2B, SPNS1, SPNS2, SPPL2A, SPPL2B, SPRYD4, SQLE, SQOR, SRBD1, SREK1,
SREK1IP1, SRRD, SRSF5, ST7-OT4, ST8SIA4, STAG1, STAG3L3, STAM, STARD4, STEAP1, STK17A, STK38, STK4, STOM, STX16, STX16-NPEPL1, STX18, STX18-AS1, STXBP2, STXBP3, STYX, SUB1, SUMF1, SUPT5H, SURF4,
SURF6, SYAP1, SYCE2, SYDE2, SYNRG, TAB1, TACO1, TAF10, TAF12, TAF13, TAF15, TAF2, TAF5, TAF7, TAGLN2, TANGO6, TATDN1, TATDN2, TATDN3, TBC1D13, TBC1D2, TBC1D22B, TBX21, TDG, TDP2,
TEC, TECPR2, TEFM, TEP1, TERF2IP, TES, TGFB1, TGFBR1, THAP1, THAP7-AS1, THOC1, THUMPD3, TIFA, TIGD3, TIMM22, TIMM8B, TJAP1, TKFC, TM7SF2, TMA7, TMED2, TMED4, TMEM106C, TMEM128, TMEM131,
TMEM165, TMEM168, TMEM179B, TMEM186, TMEM217, TMEM277P, TMEM35B, TMEM39A, TMEM42, TMEM45A, TMEM64, TMEM9B, TMPO, TMSB10, TMTC2, TNFRSF13B, TNFSF13, TOB2, TOGARAM1, TOM1L1, TOMM22, TOMM40, TOP3B, TOPBP1, TOR1B,
TOR3A, TP53, TPCN1, TPK1, TPP2, TPRKB, TPRN, TPST1, TRA2A, TRADD, TRAF3, TRAFD1, TRAPPC10, TRAPPC5, TRAPPC8, TRIM28, TRIM52, TRIM59, TRIP13, TRIP4, TRMT44, TRMT61B, TRNT1, TSC22D4, TSEN15,
TSLIG3B, TSPYL2, TSTD1, TSTD2, TTC13, TTC4, TTPAL, TUBA1C, TUBA4B, TUBB2A, TUSC2, TUT7, TVP23B, TWF1, TXLNA, TXN, TXNL4A, TXNRD1, TXNRD2, TYK2, U2AF1, U2SURP, UACA, UBA52, UBA6-DT,
UBALD1, UBAP2, UBE2A, UBE2D1, UBE2K, UBE2V2, UBE3A, UBOX5, UBQLN1, UBR4, UBXN2A, UBXN2B, UCHL5, UCKL1, UFL1, UGGT1, UHRF1, UHRF2, UMPS, UNC93B1, UPF1, URM1, USP12, USP15, USP18,
USP24, USP30, USP38, USP5, USP8, VAMP1, VAPA, VASP, VDAC3, VPS16, VPS28, VPS29, VPS37C, VPS37D, VPS4A, VPS72, VWA8, WARS1, WARS2, WASHC5, WASL, WDR33, WDR48, WDR55, WDR6,
WDR70, WDR75, WDR82, WRAP53, WSB1, XBP1, XPO4, XRN1, XRRA1, XTBD1, YAF2, YKT6, YLPM1, ZBED1, ZC3H7B, ZCCHC3, ZCCHC8, ZDHHC12, ZDHHC13, ZDHHC4, ZER1, ZFAND1, ZFAND2A, ZFP3, ZFP36L2,
ZKSCAN5, ZNF107, ZNF121, ZNF143, ZNF148, ZNF160, ZNF18, ZNF212, ZNF23, ZNF25, ZNF253, ZNF254, ZNF271P, ZNF273, ZNF276, ZNF28, ZNF280C, ZNF286A, ZNF292, ZNF3, ZNF302, ZNF321P, ZNF333, ZNF346, ZNF396,
ZNF397, ZNF417, ZNF431, ZNF468, ZNF485, ZNF513, ZNF580, ZNF589, ZNF594, ZNF600, ZNF621, ZNF696, ZNF70, ZNF770, ZNF773, ZNF786, ZNF789, ZNF862, ZNG1B, ZPR1, ZSCAN12, ZSCAN21, ZSCAN25, ZSCAN9, ZSWIM6,
ZXDC, ZYX
